# Human papillomavirus type 6 E5B (gene: E5B)

Organism: Homo sapiens
Source: Enrichr library Virus-Host PPI P-HIPSTer 2020
Set type: human proteins that interact, or are predicted to interact, with a virus or viral protein
Resource: http://phipster.org/

Genes (341):
ZNF613, ZNF77, ZNF41, ZNF470, CHAMP1, ZNF45, SLIRP, ZFP69, ZNF891, ZNF840P, PRMT3, ZNF33B, ZNF334, ZNF787, ZNF662, ZNF282, ZNF517, ZNF337, EGR1, ZNF268, ZNF16, KLF5, ZNF711, KLF1, DPPA5,
GTF3A, ZFP3, ZNF66, ZNF304, PABPC1, ZNF584, ZNF324B, ZNF614, ZSCAN9, ZNF251, ZBTB26, ZNF195, ZBTB7B, CUL3, ZNF497, ZNF605, KLF3, ZNF717, VARS1, ZNF766, ZNF789, ZNF518A, ZNF568, ZNF490, ZNF391,
ZNF355P, ZBTB49, ZNF366, ZFP90, ZNF626, ZXDA, ITK, SUMO2, ZNF410, ZNF710, KLF4, ZNF814, ZNF471, MTF1, ZNF705B, ZSCAN23, ZNF275, ZNF37A, ZNF230, ZFP69B, ZNF418, ZNF285CP, ZNF73P, LILRB2, ZNF883,
ZNF22, ZNF114, ZNF267, ZNF582, ZNF580, ZNF705A, ZNF432, ZNF675, ZNF526, ZNF774, ZNF254, SPINK9, ZNF808, ZNF790, ZNF532, ZNF689, SPINK14, ZNF226, KLF11, ZNF506, ZNF826P, PRDM1, ZNF550, ZNF155, KHDRBS2,
ZNF607, ZNF527, ZNF141, ZNF788P, PDLIM7, ZNF649, SNAI1, YY1, ZNF81, ZNF702P, ZBTB37, ELAVL1, GLI3, OSR2, DZIP1, ZNF705F, ZNF425, ZNF665, OOEP, ZNF775, ZNF211, ZNF823, FN1, ZNF780A, UBD,
FXR2, ZSCAN30, ZNF575, ZNF572, ZFPM2, ZFP91, ZNF112, PATZ1, ZNF697, ZNF446, ZNF785, OSR1, ZNF658, ZNF773, KLF13, ZNF224, SPINK4, ZNF214, PRDM2, ZNF134, ZNF695, ZNF280C, ZNF140, ZBTB2, ZNF653,
ZNF160, ZNF555, ZNF670, IGF2BP1, ZSCAN31, ZNF687, KLF6, ZNF565, BAG3, FYN, FUBP1, EGR3, ZFP1, IKZF1, ZNF483, ZNF316, ZNF182, ATMIN, CTCF, PRDM9, NPM1, ZNF676, ZNF56P, ZNF771, HIVEP1,
SP6, DICER1, ZKSCAN2, ZNF420, ZNF48, ZNF587B, KLF2, PFAS, GFI1, FHL2, OVOL3, CELF6, ZNF558, PRDM16, TRERF1, OVOL1, ZNF668, ZNF576, ZNF69, ZNF414, ZFP42, ZNF587, YY2, ZNF426, ZNF180,
ZBTB44, SQSTM1, HDAC6, RPL9, ZNF566, JAK2, ZNF786, ZXDC, ZNF137P, BCL6, ZNF621, KLF17, ZNF408, ZNF154, ZNF672, KHDRBS1, ZBTB11, ZIC5, HIVEP3, PLAGL1, ZBTB35, ZBTB39, POGZ, ZFP37, ZNF331,
ZNF444, ZNF708, GRB2, ZHX2, TRIM28, ZNF329, ZKSCAN4, SNAI3, ZNF654, ZSCAN10, BCL11A, ZNF75CP, ZNF345, ZNF876P, FIZ1, ZNF3, ZNF212, ZNF431, ZNF768, SRC, KHDC1, ZKSCAN8, EIF2AK2, ZNF728, ZNF514,
ZNF853, ZNF169, ZNF423, ZNF30, ZNF99, GLIS3, MYNN, ZNF91, ZNF776, GZF1, ZNF80, ZNF528, E4F1, ZNF726P1, ZNF510, PRDM6, ZNF805, ZNF644, GLIS1, SP4, ZNF285, SALL2, ZNF83, TP63, ZBTB40,
ZNF17, GLI2, ESR1, PLCG1, ZNF225, ZNF417, ZNF544, ZNF286A, LDB3, ZNF487, HNRNPK, ZNF200, ZNF416, ZNF317, ZNF384, ZNF619, PCBP1, RLF, PRDM5, ZNF837, ZNF833P, TARS1, GFI1B, SP1, ZNF529,
ZNF692, ZNF729, KLF12, ZNF843, ZNF335, REST, ZNF8, ZNF547, ZFAT, STAT1, ZNF479, ZFP41, ZSCAN25, WT1, ZNF19, TP53, ADNP, ZNF793, ZNF705D, ZNF438, ZFP92, ZNF611, ZNF648, ZNF530, ZNF177,
ZNF683, USP39, ZNF480, BRCA1, ZNF625, ZNF581, ZNF26, ZNF574, ZNF157, ZNF492, ZXDB, STAT3, MSN, ZNF132, TMEFF2, ZIK1
